Pathway: BIOCARTA_PTEN_PATHWAY
Species: Rattus norvegicus
Database: MSigDB C2, Enrichment Map gene sets
Note: members projected from human orthologs

Genes (17):
- Akt1 (AKT serine/threonine kinase 1)
- Bcar1 (BCAR1 scaffold protein, Cas family member)
- Cdkn1b (cyclin-dependent kinase inhibitor 1B)
- Egfr (epidermal growth factor receptor)
- Faslg (Fas ligand)
- Foxo3 (forkhead box O3)
- Grb2 (growth factor receptor bound protein 2)
- Ilk (integrin-linked kinase)
- Itgb1 (integrin subunit beta 1)
- Mapk1 (mitogen activated protein kinase 1)
- Mapk3 (mitogen activated protein kinase 3)
- Pdk2 (pyruvate dehydrogenase kinase 2)
- Pdpk1 (3-phosphoinositide dependent protein kinase-1)
- Pik3r1 (phosphoinositide-3-kinase regulatory subunit 1)
- Pten (phosphatase and tensin homolog)
- Shc1 (SHC adaptor protein 1)
- Sos1 (SOS Ras/Rac guanine nucleotide exchange factor 1)
